Transcription factor: BARHL1 (BarH like homeobox 1)
Species: Homo sapiens
Database: ChEA3 tissue library, breast
Content: genes co-expressed with the factor in samples of this tissue

Co-expressed genes (300):
SOX14, MYLKP1, IGHV7-81, FRG2LP, KRT126P, NKX2-3, KRT127P, AC005559.3, LY6L, ALG1L15P, RP11-588F10.1, KRTAP4-1, IL17B, NTNG2, UBE2CP1, OR51S1, TTBK1, OTOF, TNRC18P2, DMC1, GDF3, OR4B1, POM121L4P, R3HDML, RP11-570J4.2,
SHC1P1, SLC4A9, ASIC2, PEAK3, AC097523.1, R3HDM4, KRT74, GGTA2P, CICP19, AC068831.12, ZAN, BMS1P8, RPSAP66, CACNA1E, RP11-548K12.6, ZNF555, PURA, OR7A18P, FGFR3P1, TMEM17, RP1-159M24.1, RP11-345P4.11, IFNLR1, AC114814.2, POM121L10P,
DPEP3, IMP3P1, OR2P1P, IZUMO1R, DUSP8P2, CTD-2555K7.3, RP4-562J12.1, RPSAP34, RP5-998G20.1, U51561.1, MTND2P17, DMRTB1, RP11-20P5.2, RP11-113K21.1, ACTL7B, C10orf62, ACNATP, CICP7, AC093166.2, UGT2A2, KRT8P19, NPAP1P6, RP11-613M5.1, SPMAP1, GYG1P1,
OR1X1P, CLRN2, MRPS21P2, GAPDHP45, OR5A1, TAS1R2, IFNA10, NYX, AC138035.3, FGF6, AK8, AC002523.1, RP1-169K13.3, RP11-351O2.2, OR10H1, GNAT1, ECM1P2, STRA8, MARK2P17, MTCO1P31, ADAMTSL1, FATE1, OR4A4P, LGI3, HNRNPA1P39,
PHOX2B, SIGLEC7, DRD3, OR4G4P, CAPZA3, CH507-236L23.5, RP11-548K12.7, OR2L1P, MEFV, NUS1P3, CTD-2503O16.3, UBBP3, RP11-1236K1.8, CCDC116, CAMK1G, GLUD1P3, FOXD2, ACTR3P2, SHANK1, LHFPL1, RP11-963H1.1, KIR2DL1, GCM2, PRELID3BP2, AC062016.2,
SLAMF1, AC104131.1, CYP2C56P, PLA2G2E, SIGLEC29P, RP11-534P19.1, DNAJC19P1, RCC2P1, OR1X5P, RPL34P29, ASS1P4, HMGN2P46, RP11-331H2.4, RP11-71B7.1, RTEL1P1, CH17-223I5.1, CH17-223I5.7, RP11-498M14.2, CD3E, RP11-561C5.7, TAAR2, NRG2, LA16C-349E11.1, MTND1P33, GPR83,
KRTAP4-9, LA16C-60H5.7, SAPCD2P1, RPL23P11, RP11-356O22.4, AC111200.7, SNX18P24, GOLGA6B, GRPEL2P3, RP11-684B20.1, LYPLA2P1, SPATA31F2P, RP5-1136G2.1, BECN1P2, RP1-276J11.3, MOS, SLC25A36P1, IGHV1-17, SERPINA2, SLC25A6P4, ING1, KRT17P2, RP11-106M3.5, POU5F1P6, RP11-403B2.3,
RP5-860F19.8, IGHVII-78-1, RP11-1030E3.2, AF238378.7, RP11-420L9.2, IGFL1P2, CBFA2T2, FAM218BP, BCAR1P2, DGKZP1, RP11-366M4.15, PDHA2, STPG3, RP11-529A4.16, GAPDHP36, MRPL22P1, AP000648.3, RP1-253B10.1, AC006130.4, CRYBB3, DAGLB, AC016908.1, AC007325.1, NATP, GAPDHP23,
AC226150.3, GOLGA8Q, RBP3, RUFY3, RP13-210D15.4, CTRB2, KRTAP4-5, LRRC52, BTBD10P1, AC006022.4, GAPDHP37, RPL29P32, GLTPD2, CSPG4P10, TTC23L, OR6J1, RP11-344N17.6, RP11-959I15.1, RP11-1H8.6, RP13-672B3.5, ARAFP2, RP11-524L6.4, TMEM235, AC080002.1, MYO15A,
CTD-2324A24.2, SSX6P, GCSHP4, RP5-849L7.1, PSMB11, LDHAP1, MPO, RP11-613H2.3, RP11-807H22.6, KCNN1, MTCO3P31, KRTAP10-3, SKIDA1, RP13-279N23.2, PLPP4, KCNT2, RP11-6B19.3, RP11-29B11.5, KRT27, CTD-3148I10.9, TMEM229A, RP11-271K11.5, NTSR2, LRRD1, INHCAP,
RPSAP37, VN1R37P, OR5D17P, OR1A1, RP11-573C10.1, RP11-263K4.1, KRTAP5-5, PHYHIPL, VRTN, RP1-106C24.1, KRT17P1, TPST2P1, KRT18P43, RP11-417B4.3, HMGB3P7, AP000445.2, SNX18P25, RP4-801G22.3, KRTAP25-1, MAGEA10, CSTL1, PPP1R1AP2, PPP1R26P4, C12orf42, RP11-2A1.1,
BCRP2, BPIFB4, ADRA1D, ANG, LRRC37A12P, C11orf71, POU2F3, GRIK3, TAAR8, ADAMTS7P4, CST13P, GOLGA8CP, AC008984.6, RP11-424C20.2, RP11-492D6.3, RP11-395C3.1, CTC-295J13.3, ARPC3P5, NRADDP, NPHP3-ACAD11, PDE4C, LCN9, RP11-810H18.1, RP1-37N7.5, POM121B
